Gene list: Hemophilia B
Species: Homo sapiens
Database: Enrichr library DisGeNET
Set type: genes associated with a disease
Resource: https://www.disgenet.org

Genes (40):
- AASDHPPT (aminoadipate-semialdehyde dehydrogenase-phosphopantetheinyl transferase)
- AAVS1 (adeno-associated virus integration site 1)
- AK3 (adenylate kinase 3)
- ALB (albumin)
- CCHCR1 (coiled-coil alpha-helical rod protein 1)
- CCRL2 (C-C motif chemokine receptor like 2)
- CD38 (CD38 molecule)
- CFTR (CF transmembrane conductance regulator)
- CGA (glycoprotein hormones, alpha polypeptide)
- COX8A (cytochrome c oxidase subunit 8A)
- DBP (D-box binding PAR bZIP transcription factor)
- DCXR (dicarbonyl and L-xylulose reductase)
- EBP (EBP cholestenol delta-isomerase)
- EGF (epidermal growth factor)
- EIF2AK1 (eukaryotic translation initiation factor 2 alpha kinase 1)
- F11 (coagulation factor XI)
- F2 (coagulation factor II, thrombin)
- F3 (coagulation factor III, tissue factor)
- F5 (coagulation factor V)
- F7 (coagulation factor VII)
- F8 (coagulation factor VIII)
- F9 (coagulation factor IX)
- FGG (fibrinogen gamma chain)
- FLVCR2 (FLVCR choline and putative heme transporter 2)
- G6PD (glucose-6-phosphate dehydrogenase)
- IFI30 (IFI30 lysosomal thiol reductase)
- IL10 (interleukin 10)
- KRT31 (keratin 31)
- MICE (MHC class I polypeptide-related sequence E (pseudogene))
- MIR7-3HG (MIR7-3 host gene)
- NBEAL1 (neurobeachin like 1)
- PRH2 (proline rich protein HaeIII subfamily 2)
- SACM1L (SAC1 like phosphatidylinositide phosphatase)
- SMN2 (survival of motor neuron 2, centromeric)
- SOX3 (SRY-box transcription factor 3)
- SPRR2A (small proline rich protein 2A)
- ST14 (ST14 transmembrane serine protease matriptase)
- TLR4 (toll like receptor 4)
- TNFRSF11A (TNF receptor superfamily member 11a)
- TNFRSF11B (TNF receptor superfamily member 11b)
